# LOSARTAN POTASSIUM

Organism: Homo sapiens
Source: Probes & Drugs

Targets (8):
- ABCB11 (ATP binding cassette subfamily B member 11): cellular pActivity 5.07
- ABCC4 (ATP binding cassette subfamily C member 4 (PEL blood group)): cellular pActivity 4.47
- AGTR1 (angiotensin II receptor type 1): antagonist; biochemical pActivity 8.26; drug target
- AGTR2 (angiotensin II receptor type 2): biochemical pActivity 5.0
- AMPC: biochemical pActivity 4.85
- FBXO3 (F-box protein 3): biochemical pActivity 4.65
- PDE3A (phosphodiesterase 3A): biochemical pActivity 4.89
- PDE3B (phosphodiesterase 3B): biochemical pActivity 4.89
